# Late effector T cell, Blood

Organism: Homo sapiens
Source: CellMarker 2.0
Tissue: Blood
Condition: normal

Marker genes (1):
- CD45RA: experiment (PMID 31229595)

Papers: Characterization of antibody and memory T-cell response in H7N9 survivors: a cross-sectional analysis. Clinical microbiology and infection : the official publication of the European 2019 (PMID 31229595)
